# ZNF7 (zinc finger protein 7)

Organism: Homo sapiens
Source: GTRD 20.06
Method: at least one ChIP-seq meta-cluster of the factor in the promoter, -1000 to +100 bp from the transcription start site

Bound genes (1008):
AC135279.4, CADM2, ENSG00000257839, TMEM169, ELMO1, AK2, SPAG17, MEOX1, DDX51, NET1, NEMP2-DT, SCG5, ELOVL1, ENSG00000262801, HAAO, SRRM3, ENSG00000233396, DDC, ZER1, SORD, NDUFAF5, ENSG00000259474, SH3YL1, CHN2, LINC02889,
TIPE1, MTBP, MANBAL, AC051619.8, HMGA1, PHF3, ENSG00000271040, UTS2B, EPHA1, PTDSS1, GTF3C3, SGK1, RNF130, CTTN, MIS18A-AS1, ARHGAP21, ENSG00000259235, ENSG00000280057, TMEM14C, EEFSEC, ENSG00000225928, AC137630.3, MAP1LC3B, CLK4, ADRM1,
ZNF148, ELP2, GPHN, DYRK3-AS1, PRKACA, IREB2, SLC35H1, KNL1, LINC01964, ASAP3, BCAT2, ENSG00000200895, EXOC3L1, SUPT3H, UQCC6, ENSG00000267036, RN7SL1, ENSG00000239280, C1QTNF6, MIR1302-3, RNVU1-15, RPS6KC1, MGAT2, ODC1, EIF4EBP3,
MAD2L1, STXBP1, GVQW3, HEBP2, LINC01586, MOB1B, SYP, ENSG00000225880, FSAF1, FAM151A, SNORA16A, TRIM69, ENSG00000277447, GRM2, NQO1, ALDH3B1, MAD2L1BP, AC009133.4, ZNF280D, LOC105371240, GCKR, CSNK2B, ARFIP2, OS9, SLC38A1,
GIT1, YOD1, WASH2P, AC099518.6, HERC3, INTS5, TLR3, LRTM1, FABP5P3, RNU4-1, SNORD13, ENSG00000246889, BBS2, ENSG00000270299, ENSG00000234928, OR2T11, RPS29, PLEKHA3, MRPL13, SH2D4A, RNF14, AL133320.2, TAX1BP1-AS1, LOC124906346, TRAK1,
ECHDC2, AL139099.4, AP4M1, G3BP2, RPL23AP85, WDR36, ENSG00000120709, RANBP3-DT, PSMA3, MIR7-3HG, RNF213-AS1, CEP164, ENSG00000279701, ELK3, GSAP, NME2, SFT2D3, RNF111, METTL15, GSTA4, DLEU2, NPLOC4, ZNF329, LYPLA2, GTF3C5,
ENSG00000217718, ENSG00000230658, INO80B, MTERF3, POU6F2-AS1, RNF186, IKZF5, HHATL, RBM15-AS1, RN7SL73P, ARHGEF3, DTWD1, ARHGEF16, DNM1L, TMEM179, SLTM, GOLPH3L, CSK, YIF1A, GRM1, TAF1, MRPL40, TIMM10B, CEPT1, TMCC3,
TBC1D2B, SRP72P2, APOA2, NHSL1, HTD2, AC025176.1, PRKAB2, ENSG00000269054, PDE4C, ZBTB25, CFAP96, XTBD1, DRD3, KLHDC4, KLF11, PRLHR, ADH4, REV1, NUDC, PCLAF, CCDC25, PXT1, PACS2, LOC124904154, AKAP14,
LSM4, TCF12, ENSG00000215878, PLCB2, ENSG00000269145, SLC2A11, LAMC1, ENSG00000181135, SPACA5, ENSG00000266904, RPL27, ID2, PTP4A2, CDKL4, PCDHB5, MTPN, POU6F2, AL034428.1, PIK3R2, VTRNA1-2, DRAM2, SCAMP5, CHD2, TMEM101, SKIDA1,
FBXW8, AC026124.2, TUBA3FP, TP53I13, CPLX2, HLA-E, SLX4IP, USP46, ZNFX1, ID2-AS1, IL1RAP, ZNF165, CALCRL, RN7SL346P, RN7SL556P, DRAP1, SLC1A5, PPP4R3B, NR6A1, RNU6-369P, CTSB, PYURF, SPARC, SNRPB, MAP3K12,
OVGP1, HCFC2, DLEU1-AS1, RNU6-65P, TMCC1, ENSG00000257135, LOC124900284, AIDA, NUCB2, LRP3, HRCT1, SCG3, RNU4-2, INTS12, MRRF, ENSG00000279663, EEF1AKMT2, MTFP1, IMPDH2, METAP2, AL133163.3, AAMDC, ADORA3, LY6S-AS1, WDR5,
SNHG5, PCCA, LINC01128, RGS5, RSL24D1, TRIM8, MAZ, BCKDK, MT1M, MAP7D2, AC021016.3, MXI1, CDKN2AIP, MIR375, NIPA2, CTNNB1, SLC7A2, TDG, SMU1, CYGB, NUBPL, MRPL39, ENSG00000249017, VGF, ENSG00000259675,
PBLD, ANKHD1, RNASE4, CLYBL, GPANK1, BRD2, SAP30, ENSG00000229947, COX20, ZNF843, CITED4, MAP3K6, TMX3, EVI5, MIR3188, GUCY2C, RGS9BP, ENSG00000225442, CTDSP1, RNU6-1036P, ACADSB, REX1BD, NFYB, CHRNB2, YWHAQ,
PTPRN, TOR1AIP1, AC008543.4, TSLIG3B, ACTG1, GDE1, ZNHIT1, CBFA2T3, ENSG00000261094, STARD10, ENSG00000275646, LANCL1, STAT3, LOC107984851, TMEM242, PFKFB3, DISP3, TSSK3, MCM7, GCFC2, ACSL3, KIF2A, RNU6-1276P, TAF1A-AS1, CHGA,
VWC2L, RNU6-431P, C1GALT1C1, TVP23B, XYLB, ENSG00000214646, RNU5E-4P, CDK5RAP1, DHX16, AC002480.4, OGDHL, LOC124904642, MEIS2, RPH3A, EEF1A1, LACTB2-AS1, PITPNM2-AS1, SEZ6, ENSG00000256742, ENSG00000279650, MAPKAP1, HMGXB4, DNAJC11, GSTCD, PGRMC2,
ENSG00000282988, FBLN1, SNORD50B, SHF, IFITM5, PLA2G6, DIPK1B, IGFBP4, TARDBP, SUCLA2, RN7SL525P, TAF1A, RNVU1-28, NME1-NME2, ENSG00000205361, ENSG00000275784, SCRT1, RPL13A, RN7SL363P, MYG1, PDXDC1, KLB, TACC2, ENSG00000230570, LUC7L,
CCDC92B, RNU1-1, MTF2, MIR4754, TASOR, CCDC124, KLHL26, ENSG00000213204, SNX30-DT, APLF, CNPY4, OSGEPL1-AS1, TRIM74, EPS8, CCPG1, RNY1P10, RNU5F-1, PHF11, C12orf76, EPHX1, NDUFAF1, OIT3, HSP90AA1, NRSN2-AS1, CSNK1E,
CENPT, AP000350.5, RNU6-973P, RANBP3, MAPK11, TAF6, ANKRD18B, ZNF56P, PDSS1, KCTD6, AP001619.1, MIR7-3, PPFIBP1, SH3BP1, TGS1, LINC02093, RND2, N4BP1, LMF1, ENSG00000253959, CCDC69, CYP2U1-AS1, ENSG00000268173, AL807752.3, CD2AP,
LINC02614, SIAH1, LOC127814295, SPON2, MIR9-3HG, RESP18, TMEM181, SERP1, AL137802.2, AL122023.1, SEZ6L2, HDAC2, DIO2, SLC49A3, SOX12, ASB1, GLRA1, SAP30-DT, Y_RNA, OSGIN1, HRH3, HIRA, UTP11, HES1, CFAP57,
SNORD118, C16orf95, AL109945.1, TNIP1, ID1, TPH2, RPS27A, EIF2D, ABL1, RPL24P6, CNOT7, GPR78, WDR59, GPR6, ENSG00000250938, VPS13C, PIERCE2, LIMA1, AC068675.1, FBXL12, PROSER1, AC022733.2, LOC124904917, FBXO48, TGFBI,
CTNNA1-AS1, LINC01629, FTH1P22, ENSG00000264538, PDE4D, RIMOC1, NEMP2, ENSG00000264834, KCNK12, PHACTR4, CPE, PIF1, PPM1N, PGBD5, ABAT, EBAG9, FUT5, RNA5SP104, ADGRL1, WDR31, ENSG00000271002, ZNF182, LNCATV, LINC01775, ARSF,
SLC35A2, PYGB, KIF5B, ENSG00000252211, MYO1D, HSPA8, NOC4L, TMEM120A, CACYBP, ENSG00000258539, NCOR2, DBF4, MTERF2, LMAN2, C4orf46, ENSG00000255400, GOLGA8A, ENSG00000225640, LINC01569, MIR548H2, CPNE8, C8A, AC008738.1, ST6GAL1, ESPN,
IFI30, SLC25A10, ARID1A, SMOC1, ATOSA, USP3, ENSG00000263293, LOC124900407, FMN1, FGD4, LINC00929, KMT2C, PTTG1IP, ENSG00000279705, ABCA9-AS1, SH3BP2, HS3ST2, MTR, PDE8A, SELENOP, H6PD, AC008572.1, PTK2B, SMAD5, BIRC7,
SLC16A3, CFAP65-AS1, SMAD1, KLHL20, GCNT2, UTRN, TRIP4, YLPM1, TMEM268, UBL5, GAS7, TFCP2, ERAP2, SATB2, MTMR2, SSBP1, GRK6, FTL, VAT1, STYXL1, IRF9, ARHGEF7, ZNF593, DTX4, SH3BP5L,
TRIM67, ENSG00000263934, AIF1, PRDM10, ASPHD1, GM2A, CLHC1, SLC39A11, GABARAPL1, GUSB, TMIGD3, TRNAU1AP, ENSG00000115239, NUDCD3, ACTL6B, CYP2W1, ESF1, RALY, ENSG00000268407, ANKRD53, GLUL, TTI2, KCNQ1, TOP3B, EFEMP2,
ENSG00000232445, RNU1-83P, PPP2R5A, HK2, UMODL1, KRT18P36, DIRC3, AL139120.1, C11orf68, Metazoa_SRP, HMOX2, AL353708.3, SNX30, CHD1, ALDOC, ROR2, ENSG00000224126, HLTF, APC2, KCNC1, H4C3, RNA5SP89, DUSP19, P2RX6, SEC13,
OSBP2, ARPP19, PEDS1, NKAIN1, NREP, SMAD3-AS1, ENSG00000277496, BARHL1, RBMS3-AS3, ENSG00000227036, AC008840.1, GPR19, TSEN15, TMEM68, LRRC71, PCK2, GPHRB, IVD, EPB41L2, TTC23L-AS1, UGT2A3, HEG1, ZDHHC1P1, TMEM219, RPL21P87,
PHLDA1, ENSG00000228593, ZNF385C, RFX2, CDK16, NPPB, STT3A-AS1, TP53I11, AC091062.1, ENSG00000279049, H2BC7, AP001107.3, MAP3K8, SLC22A4, MIR3142HG, NEK5, ETV3, AC010336.2, HTRA2, RBM15, SUGT1, MTA3, ENSG00000238021, JUND, TSPAN10,
DET1, STRAP, KDM2B, ZBTB38, NR0B2, DDX55, ENSG00000280357, PPFIA3, EXOC2, VDAC1, ACBD5, BCAR3, PIK3R3, CYP2C8, TMEM260, ZNF133, PTPRK, ENSG00000244255, AC116036.2, MYBPC1, TXNL4A, ENSG00000270761, SVOP, ST18, TM9SF4,
CHST9, HERC1, C6orf62, ENSG00000170919, TBR1, RPS5, SMG1, CENPS, ENSG00000236519, SNTG1, GPR158, AZGP1P1, RBM18, RBBP4, ROCK1P1, PTPRS, ENSG00000274760, THAP12, GAPDH, PAFAH2, PXMP2, ZNF343, SLC66A3, OSGEPL1, KIFC3,
ACTB, DIP2B, DYNLT2B, KCNH6, ENSG00000233328, KIF13B, EEF1A1P47, ZFAS1, BTBD7, CLPB, MLPH, AC008608.2, ENC1, LOC101929657, AC025048.1, STAT1, BANP, SLC9A3-OT1, RWDD2B, UBE2G2, ITGB5, KLK1, PFKFB3-AS1, EGFL7, CCDC88A,
ENSG00000223741, ENSG00000225138, AUP1, AC090970.1, LEMD3, RNVU1-19, PIM3, SYNJ1, TMEM267, PPWD1, RNA5SP60, MAPK8IP1, AKAP13, MGST2, NFIB, DLC1, SLC12A1, SLC7A5, ENSG00000253477, NRP1, PCDHGB1, NME1, OAS1, MAPK8IP2, ARHGAP31,
HSPA1B, BROX, CXXC5, TLK2P2, BX284668.6, ATP7B, KCNB1, RPL36AL, DHX38, SMUG1, NCBP2-AS1, TDRD1, DGCR2, MYO1A, SLC39A3, ENSG00000259738, WEE2-AS1, RPLP2, RAB3IP, ENSG00000196605, NMRAL1, LARP1B, MIR4437, NLE1, IL1B,
RNVU1-6, RPL22L1, AP3B2, SAR1A, RNA5SP351, HEMK2, DAPK2, TPT1, LINC01198, RNF2, SERINC5, FRG1CP, TRAM1, FAM227B, SCN2A, LDB1, PEDS1-UBE2V1, RBBP6, ACAA1, CEBPB, NAA35, PAXIP1, ENSG00000259201, TMOD3, SRSF6,
PDHA1, CCDC159, LOC124902847, AFP, SH2D6, AP2A2, LRFN3, SNHG12, CABIN1, HK2-DT, DDX56, ENSG00000269139, ANKRD27, ENSG00000215448, AC106873.1, ENSG00000260352, CDC42BPA, MCF2L, HMGN1P9, CDC25C, PNPT1, CTBS, BICDL1, PAWR, MGAT4A,
STMN3, ATP5MC3, STT3A, NUTF2, RBM23, C2, CDH1, ENSG00000260395, LINC00485, ENO1, F10, PIM1, SNRPB2, PLOD3, ZNF805, CAMK2D, AC027763.2, LTBP4, CLIC1, SUGT1-DT, MAN2C1, SYT5, UNC13A, ZMYND11, MIEF1,
ENSG00000228816, ACIN1, ENSG00000237945, LGALS3, CPAMD8, TRIM36, HEXIM1, ENSG00000265257, JMJD1C, ENSG00000255966, TRIM28, ENSG00000267001, INO80B-WBP1, PCBP2, GLT8D2, GMNN, ADD3, SNAP25-AS1, FDFT1, ST3GAL6, FITM2, CTXN2, NDUFV2, OPRM1, DPRXP3,
TRIM35, DMAP1, RBSN, FAM135B, R3HDML-AS1, STRIP1, LINC00345, TUBGCP3, FEM1B, GBE1, ENSG00000234193, RNA5SP283, SLC9A1, NCBP3, ENDOV, SCGN, ACSL4, HTR5A, TRMT10C, UBXN7, MRPL44, IL1R1, RN7SKP92, LUC7L3, ENSG00000279335,
KCTD20, CENPS-CORT, C3orf52, ENSG00000235944, SLC16A13, H2AC7, RNA5SP63, TKT, AFG2B, PITX1, MARCHF4, RN7SL211P, CISD1, AOPEP, ENSG00000272933, FBXO31, UNC80, LHFPL5, MIR7973-1, ARID5B, HINFP, NUF2, PDK4, NQO1-DT, ENSG00000263020,
ENSG00000279510, TSLIG1, ENSG00000259307, SUCLG2-DT, ENSG00000235822, RRP7A, MCL1, KLHL7, RIPK1, ANG, BSN-DT, AAR2, RN7SL288P, RMRP, CTNNA1, CLCN4, RNU5E-1, BRAT1, EFHD1, SNORD12C, HTR1A, ARL5AP3, ADGRB3, LOC124904634, ALK,
MT1E, CYB5R4, PPP1R37, BMF, ENSG00000277524, ZCCHC7, RSF1, ENSG00000228624
